# NAT9

Organism: Homo sapiens
Source: miEAA, miRTarBase mature

microRNAs (18):
hsa-miR-6883-5p hsa-miR-6770-5p hsa-miR-6785-5p hsa-miR-6750-5p hsa-miR-4434 hsa-miR-103a-2-5p hsa-miR-4471 hsa-miR-4728-5p hsa-miR-5703 hsa-miR-3175 hsa-miR-8059 hsa-miR-4516 hsa-miR-7515 hsa-miR-3154 hsa-miR-6878-5p hsa-miR-6822-5p hsa-miR-4743-5p hsa-miR-149-3p
